DNA replication checkpoint signaling
Nakaseomyces glabratus CBS 138, Gene Ontology annotations

A signal transduction process that contributes to a DNA replication checkpoint, that prevents the initiation of nuclear division until DNA replication is complete, thereby ensuring that progeny inherit a full complement of the genome.

Identifier: GO:0000076
Synonyms: DNA replication checkpoint; signal transduction involved in DNA replication checkpoint
Parent terms: is a DNA integrity checkpoint signaling
Child terms with annotated genes: mitotic DNA replication checkpoint signaling (8); meiotic G2/MI DNA replication checkpoint signaling (3)
Aspect: biological process
Evidence codes: IEA electronic annotation

Genes annotated directly (1):
- CAGL0F06149g: acts upstream of or within, IEA

Further genes annotated to more specific terms (8):
- CAGL0C00473g
- RAD53 (serine/threonine/tyrosine protein kinase RAD53)
- CAGL0J07216g
- BMH1(B)
- CAGL0A03256g
- CAGL0K00605g
- CAGL0L03410g
- CAGL0F00451g
